Organism: Homo sapiens
Source: Harmonizome dataset Pathway Commons Protein-Protein Interactions
Set type: interacting protein
Association: protein-protein associations from low-throughput or high-throughput protein-protein interaction data
Measurement: association by data aggregation

Genes (264):
CSE1L, PHLDB1, CYTH3, SAR1A, IRS1, EGF, TRIM23, CLTC, IL2, SSRP1, PDGFRB, ARFGAP1, RAC2, PFKP, UBE2N, PRKCA, PTPN11, KIF5B, TSPAN8, SRP72, CNOT9, XPO1, PTPN9, CHMP4B, TPM3,
UCK2, AGPS, CD9, NSDHL, MAX, PIK3CB, DSTN, SFN, ADD1, ARRB1, AIP, ATP6V0A2, CCDC120, PFKL, SEPTIN11, LLGL2, G3BP1, LCK, MAPK1, EPCAM, ESR1, RALB, COPA, SNAPIN, ESYT1,
DUSP23, CHMP2A, CAPZB, CTNNB1, IL2RB, DTYMK, LGALS3, KPNB1, G6PD, PDGFB, ARF6, EPB41L2, VSNL1, ARF3, CNN2, PLS1, TMEM109, ARRB2, SRP9, JAK1, MYH14, RALA, CYTH1, ZC3H15, PNPLA2,
MX1, AP1B1, DRG1, NHERF1, TMOD2, VTA1, DYNC1LI2, ARL1, ADD3, PLLP, COPB2, SNX5, MYO18A, TMOD3, EGFR, PRKCB, MYD88, TRIM28, GNPAT, PIK3R1, RPN2, NSF, PIK3CG, MYC, XPO7,
ARHGAP8, ALDH1B1, SCCPDH, NRAS, SQOR, IPCEF1, B3GAT3, STXBP5, RABL6, NIPSNAP2, SOS1, HNF4A, MYO1E, PDS5A, FNTA, ADAP1, EFNA1, BZW1, ATP1A1, ITGA6, COPB1, HLA-B, NAA15, ACBD5, PIK3CA,
CYTIP, JAK3, INSR, SEPTIN2, GAB2, RAN, SFXN1, KRAS, MYH9, TAGLN2, LCP2, ARF5, ECPAS, SPTBN1, SRP54, CUL3, GNG2, EHD4, TMEM33, DYNC1H1, TBC1D4, CAPZA1, IL2RG, BZW2, GRM1,
PRKCG, PPP1CA, POTEE, PIK3R6, RAB11A, HADHA, AHNAK, FANCI, EHD1, TTC39B, RHEB, APC, SARNP, PLEK2, AP3S1, ARCN1, SLC25A24, ARF4, IQGAP1, FASN, CTNND1, ITGB2, PHB1, RRAS, GRB2,
STARD10, SLC25A5, SRC, LRPPRC, DIAPH1, RAB6A, GRAP2, NTPCR, DYNC1I2, MARCKSL1, SLC25A3, SEC22B, HSDL2, LDHA, PHGDH, PDZD8, ACTB, HADHB, RANBP1, SEPTIN7, TAMALIN, ACP1, HRAS, ERAP1, PIGS,
ACADVL, NHERF2, VAV1, UBC, ACSL5, IL2RA, ITGB1, NACA, GAB1, FDFT1, AKT1, ACSL3, NIPSNAP1, ARF1, GNB1, CPT1A, RPN1, VPS51, LGALS4, PTGES2, PITPNB, CLIC1, SEPTIN9, ADORA2A, TPD52,
HLA-H, REPS1, GCN1, MAPK6, GNAQ, SCP2, PGAM1, HSD17B4, CFL1, CYFIP1, SRPK1, TLN1, CDH1, FAR2, SLC25A1, NRF1, AP2B1, SPTAN1, GAPDH, PELP1, LBR, PTEN, TPD52L2, LAT, PKN2,
NUDT4, DNM2, PKM, ETHE1, TFRC, EPHA2, ITGB4, SHC1, ARHGAP1, SGPL1, LRRC59, CDK1, HLA-A, TAF1

Gene list: CYTH2
cytohesin 2. The protein encoded by this gene is a member of the PSCD family. Members of this family have identical structural organization that consists of an N-terminal coiled-coil motif, a central Sec7 domain, and a C-terminal pleckstrin homology (PH) domain. The coiled-coil motif is involved in homodimerization, the Sec7 domain contains guanine-nucleotide exchange protein (GEP) activity, and the PH domain interacts with phospholipids and is responsible for association of PSCDs with membranes. Members of this family appear to mediate the regulation of protein sorting and membrane trafficking. The encoded protein exhibits GEP activity in vitro with ARF1, ARF3, and ARF6 and is 83% homologous to CYTH1. Two transcript variants encoding different isoforms have been found for this gene. [provided by RefSeq, Aug 2008] (NCBI Entrez Gene Database, 9266)
Link: http://www.ncbi.nlm.nih.gov/gene/9266
